Organism: Homo sapiens
Source: Harmonizome dataset DisGeNET Gene-Disease Associations
Set type: disease
Association: gene-disease associations curated from genetic association studies
Measurement: genetic association by data aggregation from genome-wide association and other genetic association studies

Genes (1093):
PRKACA, TGFB1, CREB1, AKAP9, IGFBP7, TGFBR2, UTS2R, PPARA, FOS, KLF6, AFM, CXCL12, GPNMB, KAZN, TCF4, DYNC1H1, SCOC, PROK1, IL22, DKK1, GAPDH, RELA, E2F4, CEMIP, GJB2,
ZNF677, CAMP, LAT, IFNG, PSMD8, MAP2K1, CSF1R, TLR1, CYP1A1, CD74, CASP3, PAK4, SKP2, COPS6, COL1A1, SLC6A2, HDAC9, WARS1, RMDN1, EBP, AIMP2, ETV4, AKT2, CYLD, CLDN1,
ADCY1, BRS3, GDF1, UGCG, PRKAA1, TERF2IP, CHL1, VIM, COX5A, HTRA3, MSH2, ANKRD36B, RET, AURKB, POLR2E, PDPK1, HPGDS, KDR, MTHFR, BLACAT1, CILK1, HLA-DRB1, PLA2G6, PDPN, NAA10,
CXCR4, EIF4E, DPT, IL13, PROX1, PRDX1, CDKN1C, CPOX, CASR, ITGA2, PGM1, XIAP, RARA, TPCN1, PIN1, BECN1, SDHB, FLI1, CD207, NRCAM, CCL20, MT1E, TTF1, ABL1, TKTL1,
LMO4, CA9, TPT1, CALCA, ADAMTS1, WWTR1, MYC, USF3, PAG1, CDC23, KLF4, HBB, SPG7, HSP90B1, ALDH1A3, CPT1C, GREP1, TP53BP1, CFAP418, MT1A, MOG, NR0B1, CYP19A1, LEP, EHD1,
BAX, JAK1, B2M, ARFGEF1, CXCL14, LCN2, CSF1, PINX1, LIG4, NECTIN4, SLC1A5, MCM5, RASGRP3, PROK2, CHEK2, SNX5, CTNNBIP1, TGFA, MAL2, SCN4B, LOC102724971, FKBP5, GSTK1, SOCS3, IDO1,
BTRC, EIF4A3, SH3BGRL3, GOLGA5, F11R, RBM45, IL17RA, HSPA14, PHGDH, CSF2, MRTFA, HIPK2, WNT10A, RBMX, OSMR, HMGB1, CPSF2, GABRB2, HK2, PLK1, SFTPB, PITX2, CD24, CCL3, CBLL2,
LAMB3, DCN, PAX6, FCER2, SIRT7, MBIP, BEGAIN, RAPGEF3, SMG1, BRD4, KMT5A, IMPACT, NCAM1, NUP93, MCM3, BCAM, MMP9, CROT, ARAF, ICAM1, XRCC3, TGFBR1, SERPINE1, E2F8, ACE,
NFE2L2, GRK6, PC, EGR2, TYMP, FCGR3B, DDR2, TPI1, ATM, MT1G, IRS1, RSPO2, ISG20, LRRC32, MAP3K5, CCNA1, TRIM24, FZD4, RACK1, CCL2, CYP24A1, IWS1, IL11RA, PROM1, RAD52,
LBR, GSTT1, MAP3K14, DKK3, GH1, CXCL11, ZEB1, MT1M, CYP27B1, FOXQ1, TRIM14, PDGFRA, SLC7A11, MZB1, EDNRA, CCL4L2, SCD, ITGAV, PGPEP1, GSN, MPPED2, LEPR, SLPI, PRAP1, GSR,
LRIG1, NRARP, ZEB2, MT1F, VAV3, DICER1, BRAF, IGF1, RMDN3, PDCD4, EZH2, TCF7L2, SHMT1, UBAC2, LMLN, OTUB2, TLR4, PRSS55, RSPO1, SOCS2, TRIM29, TAS2R3, CXCR2, B4GALNT3, DNMT3A,
S100A1, ATAD2, ENPP2, EHF, ESR2, MAPK8, UHRF1, PRLR, ACE2, CD38, HPRT1, SEMA6A, PIK3CD, RAP1GAP, PSAT1, FZD1, JUN, DUOX1, MRC1, S100A4, SLC6A9, MMP13, APOA4, APC, ACKR3,
FBN1, KIF5B, TERT, SIRT6, CD1A, THAP1, TIGIT, NAALADL1, NOX4, PER2, PRL, NRP1, MMRN1, GAGE5, TPO, IL13RA2, CAVIN2, SETD2, KLK10, CYP2R1, WDR20, RNH1, PRKAR1A, KRT19, AKR1C2,
GPR42, PDLIM5, LOC105379528, TSPAN13, WDR11, HLA-B, SACK1F, E2F7, CRISP2, CXCL9, IL10, PCBP4, TNFRSF10A, CCT3, RAP1A, PPP1R13L, PLAU, SOD2, MAPKAP1, PHB1, PRPF31, ANGPT2, MYDGF, SOD3, RUNX2,
MEN1, TRIM27, HOOK3, CFD, SP1, BMPR1A, HSPD1, IL17RB, SCEL, ANGPTL2, GPRC6A, TFF3, CRKL, SEC23B, TBX1, TAB1, CDK15, CKS2, STK11, EPHB1, BEX3, STRN, CD274, CD34, TRIM33,
HMBS, BAP1, CAD, HHIP, FPR2, HSPA5, KIDINS220, RAB40B, KLLN, BCL2, GLI2, CHI3L1, KRAS, HOXA9, ELAVL2, SUMO1, ROS1, ATG5, TTF2, USP22, SIRT1, EPS15, ABCG2, TCIM, TNF,
RAB23, PRDX6, XAF1, BRCA1, TACSTD2, SMYD2, SLC5A8, FGF21, TIMP1, NTRK1, WSCD2, CRLF1, ERCC5, GGT1, FGFR1, UVRAG, SLC5A5, GDE1, CTNNB1, LRP4, FLVCR1, SGSM3, CTSC, ROCK1, SRRM2,
CDK2, CBL, SLIT2, CXCL10, ADCYAP1, RASAL1, DCK, ARL11, RAPGEF5, CDK8, AHR, C6orf47, XKR4, CDK7, IL27, SELL, IL23A, BMAL1, CCL4L1, CEBPB, HABP2, DIO1, CXCL8, KLF17, DECR1,
IL2, ZNRD2, PAQR3, LIPH, ACP3, TMED7-TICAM2, CDX2, NT5C1A, EPAS1, ALCAM, ID3, CITED1, HLA-C, FOXP3, LAMC2, BMI1, MTF1, CCR2, EML4, XRCC1, TMEM139, RXRG, POMC, TNFRSF12A, CCR7,
G6PD, ADCYAP1R1, JAZF1, SCO2, HMGA2, PDE5A, LAPTM4B, OPN1LW, CDK16, ADAT2, MST1, CDC45, ACBD5, FN1, FOXO3, PGR, FAS, PROSER3, ZHX2, TNRC6C, DCTN6, LAIR1, GLA, AKT1, GATAD2A,
E2F1, WNK1, DNM3, ANGPT1, MLH1, NRAS, CASP6, EGFR, CTSL, HEY1, FASN, ECRG4, CCL4, TFE3, BMP4, SOX11, LIMD2, PLD2, PTCH1, TNFRSF10B, KEAP1, KLK7, FOXE1, RELCH, PPP2R5C,
TBX3, ANO5, TRPV1, FGF2, HOXD13, FUT4, RARG, STK17B, YY1, TPR, MAGEA2, CCK, INSR, ZCCHC12, ZNF654, JAG1, YAP1, SPINT1, ABCC1, TIMP3, MS4A1, SERPINB5, SART3, CDH2, AKT3,
NQO1, MAP2K7, TAGLN2, ALOX5, FSD1, TRIM26, SYTL2, LPAR3, PRKACG, PIK3CB, PARP1, BRD2, CXXC5, PJA2, DIO3, PSG1, CCL21, TLR6, CCDC80, NNAT, HSDL2, OXER1, AR, DEUP1, HOPX,
MAPK3, SNAI2, ABHD11, EIF1AX, LOC102723407, USF1, RRS1, PMP22, ATP5F1E, PECAM1, PCM1, C3, MDM2, USP33, GAGE4, MC1R, TEK, SMAD3, MT1X, LIN28A, EPCAM, TLR2, NAPSA, CDK4, MARK1,
MTOR, LPAR1, ETS1, GLIS3, HLA-A, IL1B, CUX1, CRK, MFAP1, TP53, EHD2, MINPP1, LGALS3, TFAP2A, NAA15, TFCP2L1, CREM, KHSRP, EPHB3, SERP1, ID1, NT5E, TCEAL9, LDOC1, RPL36A,
HUS1, IL6, COX8A, HSP90AB1, ITGA3, NECTIN1, HMGB2, INS, OGFR, AFAP1L2, CDK5R1, IRAK1, FLT1, BGN, MKI67, TLR9, MRGPRX1, CD247, RECK, PTGIS, FNDC5, ELF3, SDC4, FGFR4, CDKN2A,
SELE, MAPK14, KIT, RBX1, AKAP13, PES1, KSR1, HNF4A, LGR5, IRS2, NDUFA13, TUSC2, TXNRD2, CXCR6, SRC, FOXM1, PTGES, RPIA, E2F6, GPC3, GORASP1, GPX3, HIF1A, FKBP4, ETV6,
AHSA1, PTGS2, EPHB2, SERPINA1, SKA1, SLC7A5, FLT3, CSNK1G2, GGTLC3, WNT5A, LOXL1, CRY2, EGF, ATF6, COMMD3-BMI1, CTLA4, RPE65, DUSP6, MMP11, FOXA2, HIC1, NLRP6, TRPM3, AMACR, MPZ,
PKM, PDGFC, TICAM2, NNMT, PTH, RUNX3, MCM7, SYPL1, FGF1, CLDN10, TRIM44, CLIP2, TNC, PIWIL2, PDCD1LG2, NCOA4, HSPA9, IL18, THRB, EMSY, RAF1, AHNAK2, GAGE1, CDKN3, AMFR,
PSME3, MME, ZIC1, SST, CHFR, CXCL16, GUSB, BRMS1, SLCO6A1, KRT20, SPRY2, IGFBP1, CTSB, HLA-G, EWSR1, MMP1, CA12, CERS2, BRCA2, CRABP1, CTNNA1, CLPTM1L, PRKAA2, BUB1B, ELOVL2,
SOX17, JUNB, ERBB4, TEKT4, IL1R1, PKHD1L1, IL11, TSHR, MAP3K7, NCOA5, SNAI1, HLA-DQB1, ERC1, IL4, FUCA1, LGR6, NOB1, SMAD4, CDKN1A, IGFBP5, KLB, TM7SF2, POU5F1B, PIK3CA, STAT3,
EIF4EBP3, MT-CO2, MIB1, PDGFRB, DACT2, RNF19A, NPC2, BGLAP, NGF, NOS3, TOP2A, CPAP, SPHK1, AGRN, TUG1, SOX2, MET, SERPINB3, ANKRD26, ATF1, ATG7, MRPL44, S100A6, IQGAP1, CASP8,
DUSP5, DHRS3, NRG1, MAGEA2B, POLDIP2, TLR10, SRY, WNT1, CYP2D6, EDN1, DCSTAMP, F9, MAP4K3, LPAR4, AGK, GSTM1, AMPD1, CD82, CXADR, EMX2, FGF19, CAV1, PCNA, RBP2, PPARG,
LGALS1, SOCS1, INPPL1, ECE1, PAK1, LGR4, FOSB, ENG, CDC14B, ZNRF2, CKAP4, TAS2R38, SLC26A4, FXYD5, IYD, PSMG1, JUND, DAPK1, DLL4, MYO1G, PTGES3, HTRA1, STOML2, CDH1, ERBB3,
RMDN2, PTCH2, ITGB4, VAV2, LPAR2, MTDH, CREBBP, QPCT, VEGFA, POLQ, SLC2A1, SLC35F2, PSD4, LASP1, SHH, ITGA5, MUC1, NOTCH1, PAX8, ARR3, CDKN1B, CCNG1, DCT, CASP9, VDR,
GNAS, SOX9, VEGFC, SERPINE2, HSP90AA1, CD68, SFRP1, TLR3, TWIST1, ERAP2, LMNA, TPM3, USP6, PTK2B, RASSF10, TWSG1, TRIM8, AP2A1, STUB1, CDH6, RAB11FIP3, MSH3, P2RX7, VEGFD, MGMT,
MSMB, THBS1, NTRK3, WDR1, PTTG1, CCDC6, PLA2G1B, PIK3CG, RTN4IP1, ITGB2, ITCH, CNBP, ALDH1A1, SHC3, ANXA5, MRGPRX4, PYCARD, NGFR, EIF4EBP1, PCNX2, FSD1L, SPARC, ANXA1, MAPK1, PEBP1,
ATF7IP, CIB1, MRGPRX3, TP53I3, CASP2, GABPA, PSMD9, ALK, REV1, MYH9, CCND1, IL1A, RRAS, STAT1, DNMT1, DPP4, LOX, SRGAP1, MUC4, ESR1, SPZ1, GPR151, LMO7, TSG101, RABGEF1,
GRAP2, NUCLEOLIN, GAP43, TFG, LDHA, PLXNC1, PTPRJ, SYT1, GLS, HOXA3, ADRA1A, ITGB1, TMED7, SLC2A3, NDRG1, PBK, PRKCE, PARG, PDCD1, APOL1, MDM4, APRT, FASLG, CCL5, ELK3,
TMSB10, CCR3, IL17A, SMUG1, IHH, ZNRF3, SRF, SLC16A2, S100A11, POSTN, NR1I3, DUSP2, S100B, NUCB2, CD63, MRPL41, TMPRSS4, WDR5, TIPE2, PLG, TRAK2, NOTCH3, HRAS, PRKN, TENM1,
DIO2, TG, TMEM50B, GLI1, DROSHA, CXCR3, CXCL5, MUL1, LARP7, ADRA2B, ERBB2, IL17D, IFI27, HGF, PTGDS, NFKB1, SOX12, BUB3, MMUT, HOXD10, CUL3, EPHA2, CLDN16, ROR2, STON2,
FCGR3A, TMED10, SSTR4, WNT7A, CERS1, FRS2, CD44, GLP1R, RNASE2, SCAI, FOXO1, EZH1, NOS2, RASSF1, MCL1, ZNF703, PLA2G2A, HPSE, S100A13, TLK1, RARRES2, TK1, IL2RA, CISH, TNFSF10,
FOXF1, NME1, ERRFI1, EPHB4, MT2A, CNGB1, NKX2-1, SYBU, WIPF1, MMP2, HDAC4, PRKAB1, RARB, DUOX2, RAC1, CHEK1, TRIM13, IL22RA1, ETV5, GAS1, RUFY2, EDNRB, PMS2, TRAF6, GPI,
VHL, MDK, KDM1A, PTEN, PCYT1A, GCLC, KCNJ2, TP63, IGF1R, SPHK2, IDH1, SPP1, RGS4, TMPRSS13, SERPINA5, CUX2, GCGR, PTN

Gene list: Papillary Thyroid Carcinoma
A thyroid carcinoma that is characterized by the small mushroom shape of the tumor which has a stem attached to the epithelial layer. (Human Disease Ontology, DOID_3969)
Link: https://www.disgenet.org/browser/0/1/0/C0238463
